fatty acid transport
Drosophila melanogaster, Gene Ontology annotations

The directed movement of fatty acids into, out of or within a cell, or between cells, by means of some agent such as a transporter or pore. Fatty acids are aliphatic monocarboxylic acids liberated from naturally occurring fats and oils by hydrolysis.

Identifier: GO:0015908
Parent terms: is a lipid transport; is a monocarboxylic acid transport
Child terms with annotated genes: long-chain fatty acid transport (15); fatty acid transmembrane transport (5)
Aspect: biological process
Evidence codes: IBA biological aspect of ancestor; IEA electronic annotation; ISS sequence or structural similarity

Genes annotated directly (3):
- CG8051 (uncharacterized protein): involved in, IEA
- fabp (fatty acid binding protein): involved in, IBA
- Fatp2 (Fatty acid transport protein 2): involved in, ISS

Further genes annotated to more specific terms (14):
CG30503, Fatp3, Abcd3, GXIVsPLA2, colt, CPT2, whd, CG42237, sPLA2, Abcd1, CG14507, GIIIspla2, Fatp1, CG3009
